Phenotype: decreased frequency of meiosis II
Species: Schizosaccharomyces pombe
Database: PomBase single-locus phenotype annotations
Description: A cell population phenotype in which the frequency of occurrence of the second meiotic nuclear division, in which two chromatids in each chromosome are normally separated, is decreased.
Identifier: FYPO:0003789
Synonyms: decreased frequency of second meiotic nuclear division; decreased meiosis II; meiosis II: decreased frequency; reduced frequency of meiosis II
Parent terms: is a decreased frequency of meiosis

Genes whose perturbation gives this phenotype (2):
- spo6 (Spo4-Spo6 kinase complex regulatory subunit Spo6): spo6delta (deletion, microscopy) PMID:10886372
- npg1 (GTPase regulator): npg1delta (deletion, microscopy) PMID:25146394
